Organism: Rattus norvegicus
Source: Gene Ontology annotations
Aspect: cellular component
Evidence codes: IBA biological aspect of ancestor

Genes annotated directly (1):
- Psmc3ip (PSMC3 interacting protein): part of, IBA

GO term: DNA recombinase auxiliary factor complex
A protein complex that binds to a recombinase and incrseases its activity.
Identifier: GO:0120231
Synonyms: DNA recombinase accessory factor complex; DNA recombinase activator complex
Parent terms: is a enzyme activator complex
